Relations of Homo sapiens ATAD5 in MSigDB transcription factor motif sets, through Pathway Commons

ATAD5 has its expression controlled by CEBPA; E2F1; E2F4; E4F1; ESRRA; HNF1A; HNF4A; LEF1; MAZ; NR1H4; RB1; SP1; TCF3; TEAD1; TFDP1; TFDP2.